Transcription factor: SSRP1 (structure specific recognition protein 1) (part 4 of 4)
Species: Homo sapiens
Database: TFLink, small- and large-scale evidence

Targets, continued:
SEPTIN5, MCUB, ELANE, ATP1A1, NUP42, MMP15, TERB1, DAOA, NSMAF, SREBF2, TPBG, NCOA3, TCEAL3, MYO15A, LNPK, ZXDB, SNAPC3, TIMM22, HLTF, TIPE1, FAM162A, GSAP, CALD1, SLC30A9, TRAJ6,
TACO1, PRPF6, NBEA, NUP37, TNFSF8, DDX23, PCDH1, KATNB1, RBMX2, DHX32, GOSR2, KAT6B, SFXN1, SPN, SETMAR, UNC79, VRK2, KANSL2, TTLL5, CTBP2, ABCC12, CDYL, SLF1, UCHL1, MMP8,
UNC5CL, SLC22A4, PLRG1, PATL1, ASTE1, STPG1, BTLA, GREB1, EP300, SLC61A1, PGM2, CNTNAP1, BIRC3, TRBV20OR9-2, IGFL2, DTNA, TIMP2, FBXL6, DNAH12, PSEN1, ZBED8L, KATNA1, NKIRAS1, TMEM223, LTBP1,
ROBO1, OSBPL10, UBASH3B, RPL17-C18orf32, NCOA5, CLPP, FKBP14, SUPT5H, PDZK1IP1, SETD6, TRAPPC2B, GDE1, PRKAB2, PGP, RMDN3, HADHA, CERKL, EFEMP1, RPS6KL1, SOX12, PLAGL1, SLC4A3, RHOB, DRC1, IAPP,
RIC8A, TEX30, KLHL35, SELENOF, ZNF12, ZNHIT1, UAP1, SH3BP1, CPQ, SNX14, EMC10, HP, AP5Z1, REPS2, SH2B3, PYM1, KMT2B, MAPK6, LENG1, LRATD2, ITPKB, MT-ND5, TRAJ61, CENPS, IFT140,
FXR2, SERGEF, SAMSN1, TRNT1, KGD4, ANKRD28, CRYL1, HSPB6, SPPL2B, CCDC9B, TBCA, TMEM79, MYADML2, MYRIP, CAPG, TOMM40L, ANKIB1, POGLUT1, RFC4, ATG14, CHD6, CCDC14, STAMBPL1, LGR4, DNAJB8,
SCRN1, ELOB, FMO1, IGKV6D-41, ALPK1, CCNI, TVP23B, OSGIN2, RPS21, FKBP6, USP20, AMFR, DAPK3, FRMPD2, TAF1, IGF2BP1, SIL1, RNMT, RNF43, NTM, ESYT3, ZSCAN26, FABP1, RAF1, FBXO8,
LRFN4, ICA1, PRRT2, FCHO2, NR1D1, OLIG1, CIZ1, FAM169A, SPDYE5, LRPPRC, SOCS4, FUBP1, LRP12, PDLIM7, PRSS23, DOP1A, SH3BGR, POM121, HAT1, RAD51D, C9orf85, CREB5, FAM20C, PKDCC, EED,
PPP2R5B, APMAP, TBR1, MBTPS1, SCAF4, KIF15, MOB3C, CFAP119, PTN, NSUN5, MCUR1, MT-CYB, BAD, EVL, RNF215, TMEM238, FOXJ3, ELMOD1, SMCO2, TOP3A, NOL3, CAPN13, GPATCH2, ZNHIT2, ADORA3,
MLH1, UBN1, ZNF491, MUC6, ZCWPW1, CP, LRP10, POC1B-GALNT4, OR2T34, CT62, CHAF1A, COA3, ISOC2, LTAP1, TXNDC5, DYRK2, CCDC148, AATF, SLC25A51, BRWD1, APH1B, PRPF40A, CAMK1, TMEM176A, CGRRF1,
RAP2A, CASTOR3P, CACNG8, SUPT20H, LAMB2, EME1, SCRN3, EPHA4, KXD1, ETHE1, FOXJ2, NTS, HBS1L, PNPT1, ABCB6, MYO9A, TXNDC11, ARHGAP4, MYCBP, SEC23A, MGRN1, TCF3, CTNNA2, CCDC62, ABTB2,
MSGN1, STAT5A, LGI1, KHDC1, WDR55, PTGES3L, TAF5L, CCR10, TXNRD2, SPATA12, CACUL1, RCE1, SAA4, LSM8, AHCY, VPS51, CHMP5, BCL11A, NIPAL1, LDHA, C11orf98, CES2, EDC4, RIMOC1, CERS6,
EML2, MIF, HYLS1, DRC9, KAT6A, RALGDS, TTL, FTSJ3, GOLGA8B, SKA3, GLRA1, NOM1, SCNM1, AXDND1, TFEB, GPC2, SLC19A3, TAF10, C21orf91, NMNAT1, NHERF2, CLPX, POLD3, GNA15, DRC5,
RSPH3, DLEU1, BEND7, FIS1, PNPO, ZNF107, CDC20, CAMKK2, DPP8, DAZAP2, RPL32, KLK7, KCTD10, MVP, WDR45B, ATP5F1A, SESN1, LMAN2L, BRD3OS, SUPV3L1, ITGA10, VPS4A, PERCC1, HINT3, SGO2,
PFN2, MIS18BP1, EFTUD2, STXBP1, GADL1, KLHL40, MSANTD3, KAT7, COL28A1, ZNF7, CASZ1, RPA3, HEBP1, PGGHG, KIAA1143, SDHA, CATIP, ANAPC7, PIGU, DUS4L, IFI16, GLRX5, DCTN1, INSM2, SLC34A1,
ACOX2, FAH, MEPCE, EDDM13, SLC35A1, PSMD7, NCOA6, DCLRE1A, NT5C3A, CES3, TM4SF1, ITGB7, AGTR1, TET2, TPRKB, PCMT1, UGT3A2, POGLUT2, SP110, LAMP2, SLC12A1, HMGN2, ENSA, APBA1, GDF9,
SRRD, NAA80, SGTA, NANOS3, TENT5A, KIAA1328, PWWP3A, ZNF436, MGST1, SNRPD1, SLC60A2, PHF20L1, TBL2, NDUFA7, DET1, PFAS, KCTD9, SLC30A5, ZNF200, STAT5B, MRTFA, KLF3, CHLSN, TMEM150A, HEPACAM,
UNC93A, PACSIN2, NFKBIB, TMEM62, ARHGAP11A, TM4SF19, XIAP, ALOX12, AKR1C3, EIF3A, TUFM, C1orf162, PAPLN, EVA1B, MINDY3, LONP2, C1orf50, SPG11, CDC6, PSMD14, PCYOX1, GAP43, POLI, ZNF461, INTS14,
IGFN1, ZNF674, WDR73, DRC3, SHC1, DOP1B, AKR1A1, BRIP1, MAD1L1, TBK1, BFSP1, PIGA, ANKRD20A8P, GLT8D1, ZFP62, ATM, FABP7, ZFX, LINC02914, VWA5B1, SH3PXD2B, ACCS, EPS8L1, CDKAL1, ABHD14B,
TWIST1, PRR19, PON2, FSIP2, MEGF9, CEP55, AP1AR, YWHAH, LMBRD1, FEM1B, ANO10, FRAS1, ALG8, POU2F2, C8G, KPNB1, ZMYND11, ROPN1B, POLD2, TMPRSS7, SLC6A15, UBE2L3, ZNF778, DOCK3, CRACR2B,
CRLF1, ATP6V1E2, CAPN1, NPIPA1, WDR24, SNX6, ATF6, RGPD8, GATA2, DRAP1, PHOX2A, SMIM20, AP3S2, CAMSAP1, SLC51B, NSL1, MARCHF3, CCNG2, DSTN, BAP1, STX10, METAP1, NXT1, BAG2, SSRP1,
NDUFB2, KDM1B, GSR, GGT1, IFT74, AFG1L, UBE2V1, CADPS, LBR, SPRYD4, MTAP, SPRED2, TANC1, PREX1, RAPH1, SMIM12, KRIT1, ZNF664, TADA1, BRAP, DELE1, B9D1, DIAPH1, KRTAP4-7, YBX3,
TMEM95, SENP8, MADD, CAMK1D, KATNAL2, IKZF3, DNAL1, ZNF579, C16orf46, ZBTB25, BIRC5, ELL2, GATAD1, PTGR3, NUP153, ZKSCAN3, MIDEAS, VPS13B, MKKS, NHSL3, ETV5, ANXA4, SLC9D1, TSGA13, RAI14,
NEK11, CIMIP5, CHMP4C, TYW3, CEND1, TBPL1, NPAT, YIF1B, TFPT, CDHR5, C11orf68, CFAP100, PAQR4, PEAK1, RMC1, KDM3A, CARF, APBB1IP, TDG, THBS3, TRAJ19, ARL5A, USF2, LYSMD1, SHOC2,
RBM38, PCNP, MICALL2, ZNF230, C6orf136, MACC1, CFL2, PKNOX1, NRF1, GRM7, ZNF248, CNP, ASGR1, NEXN, AIMP2, SETDB2, IGF1, GSTO2, OR11L1, HDDC3, GK3, FETUB, CFAP91, TAOK2, CXXC4,
GINS2, SHPRH, NUDT16, CREB3, ZC3H7A, PAX9, FAM9B, DNAJC25, SKAP2, COL6A3, WDR13, SMLR1, PCSK4, PGF, PEDS1, RMI1, SLC36A2, XPNPEP3, ATP2B1, CLIP4, BRAF, MRPS16, DUSP19, VPS37D, HELZ,
TMEM177, RFPL3S, SAP130, XKR6, TRPC7, SENP6, EGLN2, GEM, SEC24A, XKR8, MRPL17, CENPO, RPP30, CIC, HES4, MGA, PRRC2A, MANSC1, NF1, CUL5, BTBD19, YIPF2, POLQ, CDC42EP2, PPM1A,
TTLL4, KCNC4, ADGB, SLC48A1, GTF2H1, EIF2B4, SIDT1, ST6GAL1, ARHGAP25, FOXN3, SPIRE1, AUTS2, SLC1A5, HJURP, SLCO2A1, IVD, ATPSCKMT, MTHFD2L, UPF2, UCN2, MTCH2, AEBP2, CASR, KIAA2013, CARS1,
MRPL55, BHLHE40, VCF2, PCBP3, PHF11, PCNX1, SMIM26, FOXN2, BTBD9, ATP6V0D2, MAB21L3, USP1, NAT10, RTF2, PROM1, EMC4, CGB1, RAP1A, SH3GLB1, MEIS3, RMND1, LIG4, MTHFD1, PLCB1, ZC3HC1,
ZFYVE1, CFAP65, HOXB6, PML, COLGALT1, HPSE, DAND5, SRSF4, PRDX5, ZNF180, ZNF394, NSUN3, ROMO1, HSDL2, GTF2A1, RASSF7, LINC03040, CENPH, DIO2, ASPSCR1, SMIM19, ARL2-SNX15, VPS8, ATP5PF, TSEN54,
AKAP3, CUL2, IGLV4-69, FSBP, GK5, OAZ2, DONSON, KHDC4, KCNMB2, SLC38A11, POLR2M, ZDHHC11B, CEACAM19, ZNRF1, RAPGEF6, PARVB, ZNF217, CDNF, CPNE4, JHY, AP4M1, ACBD5, DNAJC24, ATL1, MARCHF9,
DPF1, EXOC6B, MED31, STAG2, MSH3, KDM6B, AMT, RPL7, NUDCD1, APC, DUSP10, PLPP5, KDSR, KRT27, SLC5A6, DENND4C, POLDIP3, RNF133, SRSF5, GOT2, OLAH, XPO7, CTNNB1, LPIN3, WAPL,
TRIB1, TATDN3, EFHD2, RABL3, MCL1, ARID5B, FASTK, CTRB2, YEATS2, CEP126, ENPP2, B4GALT5, PPP2R3C, COG1, NUCLEOLIN, MAP3K10, SIM2, SLC26A6, PDXDC1, TP53INP1, XRCC5, RBBP6, TMEM51, EGR1, REXO2,
MED20, EXOC3, EIF5A2, CATSPERQ, TIMM13, SWAP70, PCNT, PSMD9, INAVA, TBC1D16, NPIPB2, H2BC4, CLK3, SFN, GYS1, ESRP2, ARRDC3, CAPN12, PPA2, CTIF, SEC61G, DCPH1, ADAT1, TRIOBP, TJP1,
DGKH, ZC3H12A, CLIC3, NDUFA5, YBX1, ARHGAP35, GGH, HCN2, AAMDC, ZNF235, FERMT3, LUM, COX20, ETFA, ZNF446, LRIG3, NSMCE3, JAK2, REDIC1, MCF2L2, BCL2L12, ZNF749, EFEMP2, F5, CWC15,
ANXA8, CTDP1, MIB1, ANK3, SHFL, D2HGDH, ZNF451, FAM114A2, SACM1L, ZSCAN5A, ABHD6, ANKRD22, BLOC1S5, ATRX, CENPE, RFX2, SLC2A1, CD200R1L, SETD2, MTHFS, SMAD6, NLK, PEX1, SSC4D, KRT10-AS1,
PCDHGA7, RASA1, POLR2D, TRBV7-3, LARP6, ASF1A, BAALC, FKBP3, DRD4, PBLD, FAM161B, MED6, FAM120B, DPH3, SDAD1, GRIK5, ASPHD1, LRRC19, ECHDC1, TUBE1, SLC36A4, ZNF251, UBE2Z, TTLL3, MOSPD3,
SPAG1, ZNF414, VMA12, ACTR3C, FAM76B, RDX, GTSE1, SLC7A8, NABP2, TMUB1, YJU2, GRK1, ZNF528, CRYGC, IER2, MYO18B, NPRL3, KCNN4, ZNF16, PPP1R3F, ZBED8, RPAP2, CHRNA1, JMJD8, MIB2,
PPP4R3A, KMT2E, GPC3, SPATA33, EHD1, APOM, NRTN, RPRD1A, GRK6, SPOCK2, ST3GAL5, PPOX, TOX3, CENPS-CORT, CCDC88B, WDR81, MAPK1, JAKMIP2, DOLPP1, SMTN, MMP20, DUS3L, GFPT1, IL17RB, NECTIN3,
CCT6B, SEPTIN7, SARDH, KLHL2, CLVS1, SFT2D2, VPS16, PTPRG, SLC12A4, ZNF780B, TCTA, CACNG2, FLACC1, RPGR, FAM151B, KRTAP6-2, TRMT13, BCORL1, LYZL6, MYL12A, ATF6B, PCIF1, LGALS3, ATP11B, LMOD3,
MAX, IQCJ, DGKZ, RAN, DHX57, ITGA6, NUDT22, CKLF, NRARP, EXO5, GRAMD4, TACR2, CYP51A1, TTC9, RHOQ, CDC42EP4, DNM2, PLK5, TNPO1, HEXA, EPS8L2, PHIP, GDF1, HLA-DMB, TSC22D1,
CD164, TMEM106C, NCAPD2, ZMYM4, GATM, LENG8, EOLA2, RTF1, COX4I1, NME1, APCDD1L, SLC35D1, IL18, CFAP418, RNF130, TMEM245, KREMEN1, RIPK1, PLEKHH2, RPL22, LRRC57, PKIB, MYL12B, IL1R1, SLC37A2,
TEX48, AZIN1, MECOM, MIA3, BACE1, REELD1, C16orf95, PEX10, SPACA7, COX7A2L, CTTNBP2, IPO11, SLC16A6, RBMS1, ADO, PIN1, TMEM266, DACT1, CDK18, TRBV11-3, PGAP1, INPP5K, IGKV3-7, MAPRE3, SPRING,
GPATCH2L, F8, NAA38, PFDN4, IFT56, FAR1, SMAP2, HACD1, ABCE1, MOCS2, ESR1, ELAVL2, INIP, RNF144A, DGKG, CMTM6, FBXO10, TOGARAM2, BRIX1, MLXIPL, DAB2IP, ANKS3, IMP4, STPG4, C22orf23,
ASB11, ITPR1, NEIL1, TRAC, WASF2, CHTOP, DHRS9, RPN1, NIF3L1, ZDHHC14, NSG2, TRIM62, ROCK1, TAF1C, AK6, GPR135, HCFC1R1, CABLES2, TRAJ47, FIGN, PPP1R12A, TAB2, PARP3, PFDN2, GHRHR,
VMP1, RBBP7, TP53TG5, PALD1, RANBP9, CALCOCO1, EBLN2, PLEKHG5, VNN3P, MSL2, FASTKD2, ICE2, TMC4, CCDC3, MASTL, CLTCL1, TMEM147, PTPN6, RCOR3, CNGA1, CRADD, FAM53A, LAMTOR4, GLCCI1, MRPS9,
RNF167, NDUFC2-KCTD14, NR1D2, USP31, PRRC2B, DSCAML1, MTIF3, CSAD, WIPF1, PDIA3, NSFL1C, ARL14EP, CHST14, TPRG1, KRTAP9-8, LRRCC1, SDC1, DUSP13B, ACOX3, BORCS5, HS2ST1, GALNT1, GYG2, ABCC2, NSRP1,
TRIM6, LZTS3, CYREN, CAV2, FRMD4A, SLBP, GFM2, ZNF814, KRTAP4-16, ACIN1, SLC17A9, JAGN1, POGK, KIZ, LY9, NEK7, NFRKB, IFT43, SLC14A2, COL13A1, DEPDC4, FZD6, ANKRD33B, THUMPD1, ZNF865,
GNAI2, PECR, SPTSSA, ZNF440, NBPF1, PBRM1, SLC35E4, WDHD1, IDH3A, MRPL45, CNEP1R1, TNPO2, FAM222A, CYB5D1, DPYSL2, RNF212B, MAN2C1, TOPBP1, DENND5A, DMTF1, CDCA8, CMBL, FURIN, RUNDC3B, ARHGAP11B,
EIF4ENIF1, RBBP8, DOC2A, RNF13, GTPBP2, TRBV11-1, GRB7, ADAM10, USP50, SEPTIN1, GPR161, SLC75A1, ARL3, MADCAM1, XPR1, TRAP1, SGK1, INO80C, SARS2, EXOG, OR9G1, ACSL3, TMEM108, NUP54, SLC7A1,
KLHL23, PGLYRP3, ZDHHC13, RNF157, RNF6, ADIPOR1, CPEB2, SRSF10, ZNF619, RP1, CNPY2, KCNS3, PPM1D, EMP1, LRP11, STAU1, BRI3, FBXO21, NUDT21, HAX1, FERMT2, E2F8, ALKAL2, SUGP2, NPLOC4,
PAXIP1, ALKBH2, TSSK4, GPR137C, SAA2, ASAP2, AHSA1, NACA, GINS3, PDS5B, RPL10L, KCNAB1, COIL, ERFE, NFATC3, MCM10, DEPDC1B, CCDC106, CCDC6, QTGAL, ARL2, RARS2, AGBL1, ABCC5, CCL15,
TIMM44, SOCS7, HMGCS2, HEXB, PPID, SLC2A3, SLC30A3, SCO2, TFB1M, POPDC3, FBH1, DNAJB9, UNC119B, IFT38, SMAD1, C17orf78, DPH5, IGDCC4, ASIC2, ASB17, TAF6L, ZUP1, PSMG3, SLC1A3, COPZ2,
HARBI1, MYRF, ATG13, TRAJ28, STAP2, EMD, RPL11, FHL2, LPGAT1, RPS6KB2, NOP9, BABAM2, AFTPH, MIGA1, LIG3, IFIT1, DCLRE1C, CACNB4, BARD1, STK39, KIFC3, IFT25, CABYR, MBLAC2, AARS2,
SNX18, OR6C75, IDH1, RCC1, SAMD4B, C19orf38, SEPTIN2, LCP1, UBE2L6, NRCAM, HSPA1B, CALU, RACGAP1, BCL3, C12orf76, BMPR1B, TPR, KMT5B, CSK, MAOA, THOC6, TTC28, ZNF148, UTP18, DDX52,
RBM20, HOXB2, LRP1, BAZ1B, UAP1L1, AMDHD1, FBXW9, METTL4, SLC26A11, RAD54B, CCNJ, SIMC1, ZNF169, CTSO, CCDC88C, CLBA1, TRIM22, PHLPP2, TMEM230, MARK3, USP43, IFFO1, FAXC, CCDC15, CLOCK,
MROH8, NKTR, EVA1C, RAPGEF1, AGTRAP, PRIMPOL, SLMAP, VRK1, ADRA1A, TPM2, PLEKHO1, GABARAPL1, GUSB, NAXD, TRIM56, LOC730098, SYCP2, LCORL, ZDHHC12, ZNF517, TMED7, OSBPL11, UQCR10, MAPK7, FRYL,
TIA1, COA5, FKBP2, EEA1, SYNGR3, CRYGS, SLC10A5, SHPK, TK1, NAPA, RAPGEF2, OR51I1, SMARCD3, MRPS30, BECN1, IGF2R, ITGAV, RNPS1, TMEM254, REEP4, GGNBP2, KCTD3, ZNF114, MTF2, CHI3L2,
PRR3, NME5, MAT1A, PCF11, ABI1, DLC1, TALDO1, FAM124A, RBPJ, ATP6V0D1, RNF41, CAMKMT, GNG12, DTL, SLC33A2, YBX2, ANKS6, NAIP, ANO6, CAPZA2, NPB, PACRGL, GPN1, PRKCE, RAB11FIP2,
ALG2, HIGD1A, SLC60A1, MYL3, ATP2A3, PKP4, ATP6V1A, KLF14, DR1, TLR1, TSPAN19, HOXA9, MACROD1, GNG5, CWF19L1, AHCTF1, ANXA3, RBM6, RHEBL1, ZFR2, C6orf120, AAGAB, BPI, SUV39H2, CXCL8,
CDC25C, RIMS2, C14orf39, HINT1, VOPP1, DDX21, ZBED3, RABGEF1, RIMS1, TRGJ1, ACSL1, LMF1, PREP, SEMA6C, NUDT5, ZNF460, PYCR1, CDC42, LYPLAL1, CTNNBL1, LYRM9, HDAC11, ZNF302, PCM1, IL11RA,
ASH1L, RUFY1, MAPK8IP3, STK10, IP6K1, LMNA, SCARB1, NDUFS2, KRTAP9-4, CLCN5, USP41P, CA5B, SETD1A, DDX31, TSPAN17, OSGEPL1, UBA5, PTDSS1, GNB5, IFRD2, CHRD, RBMXL1, FHOD1, NEK2, EXOSC10,
RHOBTB1, FUT5, ZGLP1, GOLGA1, NAV1, KPNA3, PDLIM5, DHRS13, TRAJ44, TSC1, ATRAID, CXCR6, GAK, SAMD12, HRH4, ACTR10, KIF14, SIRAL1, FCHSD2, RUFY3, DUSP6, RPS27L, APOBEC4, CECR2, AP1S3,
SEMA5B, ST3GAL3, ZC3HAV1, MCRS1, MIP, ZNF77, BTBD3, G6PC3, TUBA4A, BCL6, NR1I2, PID1, RAP1GAP2, N4BP2L2, TRRAP, PAN2, KAT5, RNF10, INSL6, FMNL1, SNW1, POMT1, SLC4A11, NDUFA10, RPS10-NUDT3,
ING1, MVB12A, ERF, PLEKHG4, NEK10, RYK, HASPIN, ABTB1, PNN, TSHR, SURF6, TMEM71, MARCHF8, GOLIM4, CYSRT1, HAPSTR1, ABRAXAS2, CCNYL1, CHEK2, CLRN1, KCNG1, ATP5MF-PTCD1, FST, NEMP2, MARCHF5,
USP16, NOP2, ST3GAL6, COQ8B, GPR3, C1orf21, TNK2, ETNK2, IFT88, FLVCR2, MAP3K2, THBS1, BID, STIMATE, TEX261, MYH15, TBC1D9, C19orf48P, LAPTM4B, SLC43A2, CAPN14, SYNGR1, SHCBP1L, DNAJB14, PHF2,
C4orf33, TSPYL2, GPI, TNC, STC2, NADK, GPN2, ZNF223, SLC35G6, TPTE2, TIGAR, FAM131A, EYA3, STX5, WDR20, TAF9, HDAC5, ARID5A, BMF, DHFR, SMOX, KRR1, ULK2, ATE1, C2CD2,
CLK2, ALDH7A1, NKAIN4, DIO1, SEL1L, GOLGA3, ADSL, SLC9A8, ZNF331, CDK17, VMAC, SPO11, RAG2, PPIL2, ASIC4, ARHGAP17, ME1, BCL7C, ZSCAN32, TZMP1, LRATD1, FXN, DCTN6, TUBGCP3, B3GNT5,
PRAME, GDF15, ZNF784, APOB, SUCLG2, ZNF684, ZYG11B, C19orf25, LRRC7, VEZF1, CPNE8, GLRX, ADGRE3, PARD6B, CASP1, TRMT44, EXOC4, TMEM126A, SEC23IP, COX7B, NRL, RNASET2, TCP1, LACC1, RAP2C,
SFXN5, MREG, TMEM208, TEX55, EOLA1, TRIM16, CRYZL1, ATF7IP, CHPF, GPN3, RSBN1, ZNF487, BABAM1, PEMT, CLK4, RANBP1, GCN1, MYH13, INTS6, HSPB9, H2BC21, PSME4, EMC6, GUK1, LETM2,
FIBP, GLRB, SLC6A6, TFAP2A, TFB2M, JUND, THOC5, MDM2, RRAGD, PFKFB3, B4GALT1, AGPS, MAPK11, RNPEPL1, PLD1, CFAP54, PSMB9, ZNF747, GMCL1, CTXN2, SH2D5, GNPNAT1, PAM16, BCAS3, LIME1,
WDR49, LHX3, ZNF568, BAHD1, SIX1, RPL14, SMCO4, CYFIP2, COXFA4, GSTM3, POU6F2, SPOCK1, MAGOHB, TBC1D31, SLC13A5, ETNK1, CUX1, NIPA1, INPP5D, MAST1, RPS6KB1, UROS, ACSF2, SAPCD2, BANF1,
ARL6IP1, HEBP2, CMPK1, CLCN7, MAFF, CLN8, EPB41L4A, SERPINB6, MGAT4C, DDX18, TNFRSF6B, SMYD4, MRPL13, SLC7A6, TLK2, OXCT1, PIGW, GSTK1, RAD54L, HTD2, GXYLT1, TNFRSF10C, SHQ1, SSB, DDAH2,
USP32, NSF, BUD13, APOA2, MIPOL1, KCMF1, HOOK1, RAB3IL1, CEPT1, M6PR, PIPOX, MLLT1, AP4B1, PJVK, PDCD6IP, EIF2S2, FMO5, WDR59, PAF1, ROM1, RBM3, NET1, SRPX, HSD17B6, PARG,
ANKRD13C, RITA1, SALL2, MFAP1, CDH6, IFITM2, ST3GAL2, ZNF493, ATF3, SERPINB1, TRIM66, ORC5, SLC41A3, ATP1B1, KCNJ1, MAN2A1, UBE2I, NETO2, GTF2F2, HPS1, SCO1, SERTAD4, FCF1, MICOS13, CDC50A,
AGBL5, CROT, PDE6D, PRMT5, TGFBR3, ALKBH5, CIRSR, RAB11FIP1, TBC1D32, EZH1, PSPC1, WDSUB1, MCM2, SELENON, RREB1, MXI1, CLDN14, STK25, SCAMP2, TLDC2, PET100, DCLRE1B, KIF9, CRIPTO, LAT2,
TBPL2, ELF3, IFNAR2, PODXL, TMEM54, RFX4, BMI1, DNAJA1, RASSF3, CTPS1, LOC100505841, C8orf76, UNC45A, SUSD1, PROSER3, C16orf86, CCDC174, JKAMP, SLC44A2, POLD1, JSRP1, NOL4L, SLC25A23, KIF18B, PRPF31,
FPGS, CYTH1, SCAMP1, HNRNPA0, TMCO6, RCL1, STK38, ZNF770, ARL5B, C14orf93, BAIAP2, LIN54, PIP4K2A, RAB12, RCAN3, OSMR, PTTG1IP, PRXL2B, CD151, SIGLEC15, ALG5, SPATC1L, PLEKHO2, TGFBRAP1, PLEKHG2,
IQGAP1, MBTD1, C5orf58, UCHL3, ZNF518A, PACRG, HSPE1, CDPF1, USP25, PPAN, FAM193A, LRRC8D, ATXN1L, PON1, DYNC2LI1, SDHB, TTC19, SDSL, ZWILCH, STRADB, HERC3, ZNF442, ACAP2, CYBRD1, ZC3H12D,
SLC25A29, CLN5, SEC14L2, SVIP, TRAM1, DNAH1, METTL26, SPATA6L, TAB1, TRAJ39, C4BPB, EXOSC6, EGLN1, ITPRID2, SNRPG, PRR14, DPM2, BTAF1, ATP5MK, TMEM128, ZMIZ2, GTF2H4, TOX, NOL8, PTS,
FHIP1B, EML6, DNAJC12, LRRC41, SYNGR2, CCDC190, ARPP21, C1D, SNX8, RAP1GAP, NFIL3, FAM234A, TRAF3, AURKB, LCT, TRAPPC10, SLC9A3, DGKB, ZNF574, RNF31, GNAL, IRF2, TRPM8, BOD1, EBPL,
COL4A2, CFAP210, ATF5, COL6A1, TENT5C, CPNE9, ATG16L2, KCNJ12, RAB3GAP1, AMOTL2, PALMD, NBPF15, IL17RC, ANKHD1, TOP3B, ANGEL1, PRICKLE4, DIP2C, R3HDM1, ZNF354B, DENND4B, COPG1, SNCAIP, SMG5, SRPX2,
TP53BP1, CORO2A, MANF, CD2BP2, DICER1, ANKRD27, GABRA6, ARB2A, PDZRN3, ADAMTSL1, ASB13, ARPC1B, ISCA1, CLMN, MUC5B, CHST3, KRTAP2-1, MTCL1, SHTN1, MTCL2, PTGFRN, MRPL47, ZFAND6, GLI3, APPL1,
PMAIP1, ABHD15, MTRNR2L8, IL6ST, IGKV3OR2-268, KIF13A, SERP1, RBM23, SH3YL1, NUPR2, ZC3H14, SERPINI1, CNTROB, ARFGAP2, DROSHA, LMX1A, AP1M1, ZNF260, POFUT3, CHD3, OR2K2, C4orf54, ALKBH8, PRAG1, PCDH20,
HRCT1, FHAD1, TOE1, CREBRF, LRCH4, PHB1, NRG4, STX12, ATP6V0C, PIGC, IFT81, CCDC144NL, ZNF226, AP2S1, FRS2, WSB1, EBF2, HNRNPK, PLSCR5, FERMT1, CNNM1, APLP2, TOMM20L, IQSEC3, CSKMT,
ZGRF1, BLOC1S2, SPATS2L, IQANK1, CR2, DAW1, NEIL3, UBR1, UBAC1, MSL1, NME6, TTC13, TMBIM6, DNAJC30, HPCAL1, PCOLCE2, DNAJB6, UQCC1, NUF2, ARID3A, FOXQ1, PLPBP, MRPL1, SAMTOR, HACE1,
STK36, SS18L1, SH3GL1, TIMM29, AP2A2, ATP2B4, DNLZ, CACNB2, ARHGAP18, DARS2, CEP112, LIN9, KCTD7, RPL37A, HMBS, PITPNM1, RBM5, PROS1, HIPK3, PIK3R4, FBXO9, NSMCE1, EXT2, RPL22L1, NISCH,
PLAC8, CCDC149, ARL13A, WDR83OS, KIF2C, HOXA1, DHX38, GALNT2, CEBPG, PDIK1L, INPP5B, ERGIC2, TMED4, MYPOP, CLDN2, SCUBE2, PGS1, LRSAM1, PDE12, PDIA4, PCBP2, CELF2, PRSS8, CDC26, TMC3,
RNF223, ARHGEF2, TMEM198, CCDC39, ARHGEF17, MTREX, DSP, SEC22B, EPG5, DIMT1, LBX2, NUDT1, EMC9, CCPG1, SHANK2, ZC3H13, CKAP2, ZNF860, GOLGA6L9, REEP6, EAF2, BUB3, MAP7, CCDC191, PIK3R5,
COL4A1, SKIC3, ZNF668, SPATA9, C14orf119, STIM2, KANSL1L, JPH1, KLHL20, HYAL3, TRADD, SLC44A4, TMEM150B, PEX26, COQ4, SMC1A, RABIF, KLHL24, ZNF224, ZDHHC6, ZNF316, SMIM8, FNBP1L, PIK3R3, GLIPR2,
ATAD3A, HRH1, NHLRC1, CPSF6, PARD3B, SNAPC5, PLD6, PAPOLA, CD163L1, HINFP, NUDT4B, PRPF38B, RAB11FIP3, KPNA4, G6PC1, SPCS1, CDKN2D, TOX2, COL8A1, ELP5, ALMS1, APEH, CTDSPL2, CCDC88A, INSR,
MCAT, IPPK, SHLD3, ABHD18, ARV1, LRRC37A3, LIMCH1, VEGFA, UBE2J2, PGPEP1, PRR4, FAM24B, SCAMP3, TPGS2, SUPT16H, FAM53C, GSPT1, TMEM225B, HARS2, SPAG5, AREL1, TBC1D8, RHBDD2, LRP3, GULP1,
CAMSAP3, MAPKAPK3, PLEKHA1, ATG4A, STK35, NCBP2AS2, PKM, SKP1, ENKD1, SRP14, PVRIG, GTF2E2, HS3ST3A1, SULT1A2, TCERG1, PDXK, MOAP1, RFESD, CAMK4, GLIS2, ZSCAN2, GORAB, LOXL3, EID1, LRRC8C,
BPIFB2, FAM133B, LYPD1, ANKRD46, CHAC2, IPO7, EBLN1, TAF8, EIF2B5, RPL4, RNF227, MKLN1, RPL26L1, VCPIP1, RBM48, COX5B, PXDC1, RBBP9, PLXNB1, FREY1, SLC25A32, SEPTIN10, TEAD1, LSM12, NR3C2,
AURKAIP1, SYNCRIP, FBXO3, VILL, KRT8, WNT2B, DUS1L, CIAPIN1, DSN1, RNF17, CDS2, GRK2, TRAM2, CCM2, NRBP2, RPL9, NR2C2AP, ACAA2, PIGBOS1, SLC47A2, SF3B5, ZFHX2, XRCC2, ZNF350, HEATR1,
DBNDD2, OCIAD1, TRMT2A, ASCL5, GALE, ST6GALNAC5, NMT2, CENPQ, DLG2, GRID1, MSMP, MYLK, AZGP1, ZNF829, SNRNP40, CAMTA2, ZC3H15, CIBAR1, ZNF555, RUNX1T1, NUDT14, JUNB, CYP2R1, BRCA1, TESMIN,
THSD7A, HTR2A, RAVER2, LRRC24, ARSK, EMC2, TOMM70, CALCOCO2, MAD2L2, KRTAP20-4, LLPH, SIRT6, FBXO42, RRM1, FASTKD4, PDGFRB, PMEL, PPP1R21, ABCB5, TMEM184C, PIR, PLEKHS1, ERI2, ISG20, WDR35,
COX17, ARHGAP33, DHRS7, RUVBL1, LIMD2, CPT1C, IRAK4, ATP13A1, CPM, GNG3, SLC45A3, ANXA1, TMEM82, ABL1, SNTG2, GHR, KLHL11, SVOPL, CYP11A1, EIF4E, LGR5, GPR157, AKR7A2, DDX41, DDI2,
SGCB, SLC6A12, PABPC4, TMEM45A, GLTP, GPC6, EPAS1, SMDT1, DDIAS, PIGH, ELP2, MCAM, NUSAP1, TBC1D1, JAM3, SAXO5, CORO1C, UBQLN4, URGCP-MRPS24, KLHL13, DDX59, RAPGEF3, RPE65, WDR5B, POGZ,
CLEC2D, PSPH, RAP1GDS1, SFMBT1, SPTY2D1, HSPA12A, PSTK, AGBL3, SNX13, MRPL36, CTU2, VTI1B, PWP1, ETS2, ATXN7L1, NAGPA, PPDPFL, CENPU, HSD17B11, PCGF2, RGS9, DNAJC21, FAM20A, SLIRP-OT1, UGT2B7,
TRAV1-2, PHOSPHO1, SLC25A12, PYGL, TRIM37, GDNF, ZSWIM4, MEAK7, FBXO48, FKBP8, COMMD7, RUNX1, NEUROD2, EFNA1, TRIM28, PANK4, TMEM43, GNAI3, RHCE, NRIP1, UBAC2, SLC25A40, FAXDC2, GNL1, HSP90AA1,
TEAD4, RFT1, DKKL1, BNC1, PAFAH1B1, EEF2, CCN2, ADTRP, CNBD2, ZFP36L1, CAB39, SMIM1, CTSB, MINPP1, MFSD6, MEX3B, GAPDH, NUDT13, RNF217, TEDC1, DOCK1, SRPK2, HOOK2, NCOA4, UPK3B,
SLC30A7, MCM3AP, KTN1, DXO, OR10A3, MYOF, FOSB, AJAP1, G6PC2, ANKMY1, ACOXL, ADAMTSL5, LAMB1, BPNT1, MGAT4B, MAGI3, C12orf57, DNMT3A, ZNF562, SREK1IP1, B9D2, FEN1, PLPPR2, MCM3, SH2B1,
CHRM2, SIRT4, PINX1, BAG6, RO60, LIPF, SUN3, CD47, SPIRE2, CXorf58, FARSA, CDK6, KIAA0319, STAP1, AHSA2P, POC1A, MZF1, EEF1AKMT1, MLLT6, ABCB8, VWA1, ARL1, METTL5, FEZ2, WIPI2,
AGTPBP1, RAB3C, IVNS1ABP, PBX3, TLNRD1, TRIM52, ANKRD55, C2, STAM, OBSL1, NFX1, NOL10, DMXL2, SUZ12, SQLE, DDIT4, USB1, MEF2D, TRGJP, ABCA5, UBXN8, DUS2, PLEKHH3, CGB7, GDF5,
SPMIP2, ANKRA2, SWT1, ALG6, CFAP58, SERBP1, KDM6A, MORC2, HDGF, TP53I3, THEM6, H2BC17, BORA, PURB, OR51B5, ETFDH, SSPN, ECI1, BAG3, CD200, SIPA1, COPA, OMG, PPP1R3D, HOXD11,
FGL1, DAAM1, KRTAP12-2, KCTD18, PAK6, DCXR, SF3A3, ANKRD17, ZNF736, LMTK2, NLRC4, TECPR1, DEFB118, AHRR, CDK11B, FAM199X, PRC1, TPX2, CIDEB, TJP3, CHD8, HDAC9, TSPAN12, CNPPD1, PSMC3IP,
MARK2, CCDC18, NDUFS3, CERS1, STX16, OAZ1, AMBP, PPP1R3C, DEAF1, CT45A10, VDAC1, ANKRD37, LITAF, PLAT, ARC, BLM, CD36, STAG1, ZNF100, RAB34, MICAL2, ZNF597, PLSCR4, RNF115, ZCCHC9,
LNX2, CAST, RIN3, HAGHL, LYSMD3, NFKBID, DPP7, CDK5R1, S100Z, ALDOA, MMD, CD200R1, ADGRE1, RTTN, B3GALNT1, ZDHHC18, LAPTM4A, C22orf39, IGHV3-35, PITHD1, PACS2, PVR, HSD17B7, DYNC1LI2, CC2D2A,
IDUA, SACK1D, TIGIT, SHF, MIOS, DOCK2, TRAV29DV5, FZD8, EEF1A1, TMEM25, CCNK, MFN2, TCTN3, C1QBP, XPO4, SMIM36, ADAT2, EIF4G2, METRN, DOCK8, ZNF143, TAX1BP1, HSPA6, LEAP2, BLVRB,
NENF, BICD1, DPY19L4, CYP1B1, CCDC159, VIL1, PLEKHJ1, SEPHS2, ACO2, MTMR14, RTN4IP1, RTKN, SUSD3, YPEL1, TMEM143, SSR1, C1S, MKNK2, MIER2, HDHD3, MRPS21, HORMAD1, NOXA1, REPIN1, SLC49A3,
KCTD1, CCDC86, FAM227A, BRICD5, AMPD2, LIMA1, C1orf54, PDE7A, TRIM47, G2E3, ORMDL2, LTBR, CHSY1, MYZAP, LINC02693, ARHGAP1, EIF4A3, COG5, ZNF587B, GRHPR, TRIM27, CCT5, SIAE, MEX3D, GBA1,
ZNF445, TNIK, TMEM65, MLLT10, MAPK1IP1L, HNRNPAB, ABCA8, DNAH7, HM13, ZDHHC2, SERPINB7, TRA2A, FAM184A, RMDN2, DUSP16, HSD17B3, KIAA1217, WDR76, SGMS2, WDR36, LPAR3, PTPN18, RRBP1, ANO4, KRT7,
IMPDH2, UBB, OFD1, SOAT1, TASP1, ZBTB6, POLR2J2, DUSP11, UBTF, MRPL21, RCAN1, FADS2, ABCD4, PLBD1, PLSCR3, GMIP, TRAPPC13, TMEM268, SMYD3, HILPDA, ZBTB39, TPCN1, TRMT6, TLE3, RSKR,
SPATA13, GLYCTK, SFI1, FYTTD1, TMED1, KDM2B, GRAMD1B, TSG101, PIGG, PABIR1, SLC25A22, MACROH2A1, GTPBP4, PTGES2, CAD, ACTR1B, PTCD2, ECI2, AGT, ARHGEF9, CEBPA, ZBTB17, FASTKD5, LGALS9C, TDRKH,
MPP3, FRMD3, ZZZ3, PSMG2, NOTCH2, PLSCR1, KIF18A, ZNF343, OGFOD2, PHLDB2, MEIOC, TRIM2, TIMM21, RPL19, LYSET, CCNT1, MTRF1L, CC2D2B, SSNA1, RNF111, PSMD11, POLR3K, PDHB, MOB1A, ARCN1,
SRSF7, OR51Q1, TVP23C, FN3KRP, FBRS, PTPN11, PTP4A1, C2CD2L, MICAL1, TKT, ATCAY, ANGPTL5, LHX1, DPP3, FIGNL1, PIP5K1A, SNF8, COPS6, FBXO5, SLC4A1AP, ELF2, AMZ1, TULP3, ANKEF1, GRB10,
TAPBP, CRHBP, PLXNA3, EFCAB5, TMPPE, PATJ, IDE, MBD5, WDCP, ARFGAP3, NECAB3, EDEM3, LEKR1, ELL, NIFK, ATF7-NPFF, CSNK1E, HRAS, MCCD1, RPS8, LSR, UCHL5, CHCT1, NHEJ1, SLC38A1,
NUP35, ULK3, TTC21A, CKS2, TLX3, MEIS2, RMP64, SLC8B1, MRPL27, FLNA, NHSL1, KRTAP2-3, LRRC72, RANBP2, ABHD10, TUFT1, MCTP1, RWDD3, NIPSNAP2
